Organism: Homo sapiens
Source: Harmonizome dataset DisGeNET Gene-Disease Associations
Set type: disease
Association: gene-disease associations curated from genetic association studies
Measurement: genetic association by data aggregation from genome-wide association and other genetic association studies

Genes (55):
HCCS SMUG1 APC IL23R HSPD1 AMBP TLR4 TNFRSF1B APRT FCGR2A UBAC2 GP1BA PHF20 TNIP1 IL12A MEFV SERPINC1 F5 SESTD1 DNASE1 CCL3 SMOX IL10 VWF IL1A
G6PD CALCR PRAME FN1 CALR UROD ARHGEF40 HLA-B ODC1 FAS TNF PRF1 FBN1 MUC7 MMP2 STAT4 ERAP1 CALCA C4A SERPINH1 DHDDS SLC6A8 MFAP1 KLRC4 TIMP2
CCR1 CHPT1 SLC9A6 MMP9 CS

Gene list: Endocarditis
A heart disease involving non-infectious inflammation of the endocardium (inner layer of the heart).. Inflammation of the inner lining of the heart (ENDOCARDIUM), the continuous membrane lining the four chambers and HEART VALVES. It is often caused by microorganisms including bacteria, viruses, fungi, and rickettsiae. Left untreated, endocarditis can damage heart valves and become life-threatening.|Inflammation of the endocardium. (Experimental Factor Ontology, EFO_0000465)
Link: https://www.disgenet.org/browser/0/1/0/C0014118
